GO term: response to nickel cation
Species: Nakaseomyces glabratus CBS 138
Database: Gene Ontology annotations
Description: Any process that results in a change in state or activity of a cell or an organism (in terms of movement, secretion, enzyme production, gene expression, etc.) as a result of a nickel cation stimulus.
Identifier: GO:0010045
Synonyms: response to nickel
Parent terms: is a response to metal ion
Aspect: biological process
Evidence codes: IEA electronic annotation

Genes annotated directly (1):
- CAGL0C01243g: acts upstream of or within, IEA
